Organism: Rattus norvegicus
Source: Gene Ontology annotations
Aspect: biological process
Evidence codes: IBA biological aspect of ancestor; IEA electronic annotation; ISO sequence orthology

Genes annotated directly (3):
- Pon1 (paraoxonase 1): involved in, IBA; ISO
- Pon2 (paraoxonase 2): involved in, IBA
- Pon3 (paraoxonase 3): involved in, IBA; ISO

Genes annotated directly: involved in, IEA (6):
Acad9 Echs1 Glud1 Pc Pcca Prodh2

Further genes annotated to more specific terms (219):
Cpt2, Hoga1, Nos1, Csad, ENSRNOG00000068651, Nos3, Cbs, Hpd, Ech1, Dpep2, Gcdh, Hibch, Cpt1b, Arg1, Pycr3, Qprt, Mccc2, Crot, Acad8, Cyp26b1, Gnpda2, Amdhd2, Mccc1, Ehhadh, Aldh1l1,
Afmid, Etfdh, Nagk, Slc27a2, Ppm1k, Slc25a17, Acoxl, Sds, Tdo2, AABR07067762.1, Bdh2, Cyp4f18, Dld, Oat, Acox1, Ppat, Decr2, Dbt, Gcsh, Haao, Slc16a1, Cpt1a, Ces1a, Ldhd, Ido2,
Amdhd1, Abhd3, Adipoq, Aadat, Acadsb, Il4i1, Acads, Acot4, Mat1a, Dpep1, Ldhb, Auh, Echdc2, Faah, Abat, Pex2, Renbp, Cyp2w1, Etfb, Acad10, Aass, Acaa1a, Cyp4f4, Cryl1, Acadvl,
Adtrp, Cyp4f1, Prodh1, Pex13, Hibadh, Hmgcll1, ENSRNOG00000068011, Abcd2, Cyp26a1, Acaa1b, Acaa2, Shmt2, Acat1, Kynu, Blmh, Npl, Cyp26c1, Dao, Echdc1, Gnmt, Acot8, Acadm, Gcshl1, Nos2, Got2,
Bckdha, Sesn2, Tat, Aldh7a1, Ces1d, Acox3, ENSRNOG00000064101, Ldha, Gpt, Rimklb, Padi3, Crym, Dcxr, Dlat, Slc25a44, Lipe, Mtrr, Pcbd1, Ddo, Pex5, Crat, Hsd17b4, Got1, Hacl2, Cesl1,
Rimkla, Ces1f, Kmo, Ass1, Aasdhppt, Pccb, Lep, Pipox, Bckdhb, Kyat3, Glul, Hacl1, Gls, Acad11, Ivd, Bcat2, Abhd1, Fabp3, Gls2, Ldhc, Slc27a4, Tdh, Aig1, Pycr1, Ldhal6b,
Rimklbl1, Fah, Eci1, Hdc, ENSRNOG00000069283, Abhd2, Ces1e, Uroc1, Agxt, Hao1, Eci2, Cdo1, Bcat1, Otc, Shmt1, Abcd1, Hsd17b10, Gcat, Aldh5a1, Pah, Acmsd, Aldh18a1, Fabp1, Cyp4f40, Etfa,
Aldh6a1, Slc16a3, Acadl, Hadh, Ppard, Aldh4a1, Hadhb, Scp2, Lpin2, Kyat1, Pycr2, Agmat, Gpt2, Abcd3, Mthfs, Mtln, Sord, Bckdk, Aldh1l2, Acot7, Decr1, Pex7, Gstz1, Ido1, Ces1c,
Amt, Phyh, Adss2, Agxt2, Ppara, Hadha, Ces1dl1, Ddah1, Hal, Hgd, Dhtkd1, Acox2, Gldc, Lpin1, Akr1a1, Asrgl1, Htt, Acsf3, Hmgcl

GO term: carboxylic acid catabolic process
The chemical reactions and pathways resulting in the breakdown of carboxylic acids, any organic acid containing one or more carboxyl (-COOH) groups.
Identifier: GO:0046395
Synonyms: carboxylic acid breakdown; carboxylic acid catabolism; carboxylic acid degradation
Parent terms: is a carboxylic acid metabolic process; is a small molecule catabolic process
Child terms with annotated genes: sulfur amino acid catabolic process (7); aromatic amino acid catabolic process (21); branched-chain amino acid catabolic process (25); N-acetylneuraminate catabolic process (5); leukotriene catabolic process (6); dicarboxylic acid catabolic process (23); monocarboxylic acid catabolic process (116); proteinogenic amino acid catabolic process (100); non-proteinogenic amino acid catabolic process (12)
